Organism: Homo sapiens
Source: GenCC gene-disease validity submissions

Genes (1):
- GNB2 (G protein subunit beta 2): strong (autosomal dominant, Labcorp Genetics (formerly Invitae)) PMID:31698099 PMID:34183358; definitive (autosomal dominant, G2P) PMID:28219978 PMID:31698099; strong (autosomal dominant, PanelApp Australia) PMID:31698099 PMID:33057194

Disease: neurodevelopmental disorder with hypotonia and dysmorphic facies
Identifier: MONDO:0859185
